Organism: Homo sapiens
Source: GenCC gene-disease validity submissions

Genes (1):
- FDXR (ferredoxin reductase): supportive (autosomal recessive, Orphanet) PMID:29040572; strong (autosomal recessive, PanelApp Australia) PMID:28965846 PMID:29040572

Disease: optic atrophy-ataxia-peripheral neuropathy-global developmental delay syndrome
Identifier: MONDO:0034092
